alanine:sodium symporter activity (GO:0015655)
Mus musculus, miEAA, GO Annotations indirect mature

microRNAs (7):
mmu-miR-15a-5p mmu-miR-181a-5p mmu-miR-1949 mmu-miR-26a-5p mmu-miR-34b-5p mmu-miR-425-5p mmu-miR-7b-5p
